Organism: Homo sapiens
Source: Alliance of Genome Resources disease annotations
Evidence codes: IAGP association of genotype and phenotype

Associated genes (1):
- RIPOR2 (RHO family interacting cell polarization regulator 2): implicated, IAGP

Disease: autosomal dominant nonsyndromic deafness 21
An autosomal dominant nonsyndromic deafness that has material basis in variation in the chromosome region 6p24.1-p22.3.
Identifier: DOID:0110551
Synonyms: autosomal dominant deafness 21; autosomal dominant nonsyndromic hearing loss 21; DFNA21
Parent terms: is a autosomal dominant nonsyndromic deafness
